Organism: Gallus gallus
Source: Gene Ontology annotations
Aspect: biological process
Evidence codes: IEA electronic annotation

Genes annotated directly (2):
- RAB11FIP1 (RAB11 family interacting protein 1): involved in, IEA
- RAB11FIP3 (RAB11 family interacting protein 3): involved in, IEA

GO term: negative regulation of adiponectin secretion
Any process that stops, prevents, or reduces the frequency, rate or extent of the regulated release of adiponectin from a cell.
Identifier: GO:0070164
Synonyms: down regulation of adiponectin secretion; down-regulation of adiponectin secretion; downregulation of adiponectin secretion
Parent terms: is a negative regulation of hormone secretion; is a negative regulation of protein secretion; is a negative regulation of multicellular organismal process; is a regulation of adiponectin secretion
Regulates: negatively regulates adiponectin secretion
